Organism: Xenopus tropicalis
Source: Gene Ontology annotations
Aspect: biological process
Evidence codes: IBA biological aspect of ancestor

Genes annotated directly (1):
- sars2: involved in, IBA

GO term: mitochondrial seryl-tRNA aminoacylation
The process of coupling serine to seryl-tRNA in a mitochondrion, catalyzed by seryl-tRNA synthetase. In tRNA aminoacylation, the amino acid is first activated by linkage to AMP and then transferred to either the 2'- or the 3'-hydroxyl group of the 3'-adenosine residue of the tRNA.
Identifier: GO:0070158
Parent terms: is a seryl-tRNA aminoacylation; is a tRNA aminoacylation for mitochondrial protein translation
